Relations of Homo sapiens MDH1B in MSigDB transcription factor motif sets, through Pathway Commons

MDH1B has its expression controlled by MEIS1; MIF; NRF1; RFX1.